Leukemia-lymphoma precursor b-cell lymphoblastic
Homo sapiens, miEAA, MNDR precursor

microRNAs (3):
- hsa-mir-125b-1
- hsa-mir-222
- hsa-mir-339
